Pathway: Interleukin-33 signaling
Species: Rattus norvegicus
Database: Reactome, Enrichment Map gene sets
Identifier: R-RNO-9014843.1
Note: members projected from human orthologs

Genes (3):
- Il1rl1 (interleukin 1 receptor-like 1)
- Il1rap (interleukin 1 receptor accessory protein)
- Il33 (interleukin 33)
